# isthmic roof plate

Organism: Mus musculus
Source: Enrichr library Allen Brain Atlas
Set type: genes expressed above or below the brain average in a brain structure
Resource: http://www.brain-map.org/

Up-regulated or higher (301):
Aff1, Agr3, Aida, Ak7, Akap14, Akna, Aldh4a1, Als2, Amt, Dao, Aqp4, Arhgap31, Arhgap5, Arhgef15, Armc2, Atxn7l1, B3gnt5, Bcam, Btg1, C14ORF119, C15ORF26, C18ORF8, C1ORF189, C1ORF192, C20ORF96,
C22ORF23, C2ORF54, C6ORF118, Ca9, Cacfd1, Calcr, Capsl, Card6, Casp9, Casq2, Catsper1, Cbfb, Cbln3, Ccdc158, Ccdc180, Ccdc78, Ccl11, Ccl28, Cd109, Cd180, Cd63, Cd9, Cdc42bpa, Cdc42ep4, Cdh15,
Cdhr4, Cfap100, Cfap263, Chchd1, Chn2, Chrna5, Chsy1, Clcnkb, Clu, Cntln, Corin, Creld2, Crip3, Csrp2, CYP2J2, CYP4F2, Cyth3, Dbh, Dbi, Dcaf6, Dcdc5, Disp1, Dkk1, Dlec1, Dnai3,
Dnajc25, Dnajc3, Dnali1, Drc11, Dsg2, Dusp10, Dusp22, Dynlrb2, Ebf4, Efhc1, Egflam, Elmod3, Emx2, Endog, Enkur, Erc1, Fads2, Fam107a, Fam107b, Fam117a, Fam149a, Fam47c, Fan1, Fem1b, Fem1c,
Fgf7, Fhad1, Fhl1, Fign, Fndc8, Fnip2, Foxa2, Foxj1, Foxk2, Foxp4, Frmpd2, Fshr, Gabpa, Gabrr2, Garin5a, Gdf10, Gfra3, Gfral, Gkap1, Glb1, Gng13, Got1l1, Gpc5, Gpr63, Gprc5c,
Grin2c, Grm4, Gtf2e1, Ngb, Gyg1, Hbegf, Hcrtr1, Heca, Hsd17b6, Hsf5, Icmt, Idh1, Ift81, Igf2r, Igsf5, Ism1, Itga8, Itpripl2, Kcng2, Kcnk1, Kcnmb1, KIAA1407, Kif6, Kitl, Krt17,
Krt81, Lamp3, Lgr4, Lhx1, LOC100507656, Lrrc18, Lrrc23, Lrrc36, Lrrc43, Lrrc46, Ltbp2, Mafk, Maob, Mapk15, Mdh1b, Meig1, Mex3c, Mfsd2a, Mlf1, Mmp24, Mos, Mpeg1, Mpzl1, Mrgprg, Mrpl9,
Mybph, Myo7a, Naaa, Nat8b-ps, Nbr1, Neurod1, Nexn, Nfkbil1, Nhlh2, Nlrc4, Nodal, Nol7, Nrg3, Ntsr2, Ocrl, Odad1, Odad2, Opn3, Pappa2, Paqr6, Pcdha12, Pcsk6, Pdcd5, Pde5a, Phc2,
Pkia, Pkp3, Pltp, Polr3k, Pou2af3, Ppil6, Prex2, Prkra, Psd2, Ptch1, Ptger1, Ptger3, Ptprz1, Rab34, Rac3, Rag1, Rarres2, Rbl2, Rdh11, Reln, Rfx4, Rnf135, Rnf19b, Rnh1, Rsad2,
Rtl5, Rtp2, Rwdd2a, Saxo4, Scgn, Selenon, Serac1, Shmt2, Siral2, Slain2, Slc10a4, Slc18a2, Slc18a3, Slc25a18, Slc2a1, Slc30a4, Slc35d2, Slc35e4, Slc6a2, Slc9a3, Slc9a5, Sorbs3, Sp8, Spag16, Spag6,
Spata18, Spata24, Spsb1, Srl, Stk17b, Stk36, Ston2, Styxl2, Taf9b, Taok2, Tc2n, Tekt1, Tex261, Tgfbr2, Them4, Timp4, Tm4sf1, Tmem201, Tmem204, Tmem212, Tmem41a, Tmem67, Tmem89, Tnfsf13, Tph2,
Tst, Ttc12, Ttc16, Ttc21a, Ttc29, Ttll5, Ttll8, Ttll9, Tulp3, Tyw3, Uap1l1, Ubxn10, Unc5cl, Usp39, Vim, Vit, Vsig10l, Vwa3a, Zbbx, Zdhhc14, Zfp628, Zfp641, Zic2, Zkscan14, ZNF773,
ZNF780B

Down-regulated or lower (300):
Btbd2, Atp10b, Jund, Stmn4, Nudt15, Metrnl, Fgf3, Ap4b1, Cryz, CST9L, Tex28, Dbf4, Sgk2, Usp1, Arhgef25, Tmem128, Zcchc9, Sgce, F10, Retsat, Ppp1r9b, Glipr2, Dscam, Rrp9, Asb17,
Bik, Ankrd49, Col5a2, Fam110a, C10ORF35, Cd4, C4ORF22, Atp8b3, Usp37, Comt, Lyl1, Ifrd2, Atp6v1b1, Bmp2k, OR8H1, Get3, Tmem39b, Atp2a2, Fhl2, Rin2, Myl6b, Csnk2a1, Alg9, Pan3, Hsd17b2,
Areg, Smurf1, Ifrd1, Rnf5, Tor1b, Hbs1l, Tubg2, Crem, Pla2g15, Bet1l, Klf10, Krcc1, Slc9a1, Slc25a30, Ush1c, Ccr5, Scamp2, Asphd2, Mypn, Sfxn2, Mzt1, Bspry, Eif4ebp2, Coro1a, Gal3st1,
Slc25a12, Pex3, Limk1, Pcyox1, Sirpb1a, Nfyb, Mrpl12, Zdhhc4, Zscan20, Lmo7, Yipf7, Hoga1, UGT1A3, Farp2, Atg4a, C15ORF39, C15ORF57, Fam98c, Vma22, Lmbr1, Pter, Inmt, Epc2, Smc5, Tdrd3,
Amotl1, Vps37a, Ccdc82, Hsd17b13, Gtsf1l, Derl2, Fcrl1, Tox3, Gkn1, Pcdh1, Trim42, Rgs7, Tnfaip8l1, ISY1-RAB43, Slc45a3, Pfdn2, Tdg, Metap2, Appbp2, Asb10, N4bp2l1, Slc41a2, Ube2v1, Dmp1, Slc47a1,
Nrg4, Il18bp, UGT2B7, Gtf3c5, Eif3a, Slc5a12, Zfp14, Ptges3l, Tipin, Cdk19, Lrriq4, Rab27a, Serpina10, Oma1, Ccs, Cpa1, Cstf2t, Sds, Gnrhr, Ace2, Grhl1, Nol3, Slc12a9, Phospho2, Vps37c,
Prkab1, Fam151b, Entpd5, Sectm1b, Prr5, Utp6, C1ORF123, Rps6ka6, Parp9, Vill, Zfp770, TPD52L3, Iqce, Lcor, Arhgdia, Serpini2, Nt5dc2, Mdfic, Arhgef1, Fscn2, Pigw, Rcc1, Slc30a9, Atp6v0a4, Mme,
Arl5a, Tmem202, Bbs7, Fndc7, Pip, F2rl1, Clec4a2, Cox16, Kash5, Grhpr, Barhl1, Eml4, Nat8l, Cox10, Mtfr1, Rab3a, Myh11, Lactb, Cxcl17, Myom1, Hes5, Ppip5k2, Golt1a, Rac2, Phf23,
Olah, Jmjd8, Atp6v1d, Aplf, Cep290, Pole3, Ccl22, Cdc20, Cd302, Rangrf, Mmp20, Cwf19l1, Bcl7c, Fbxo31, Jrk, Riok2, Tssk2, Phtf1, Apof, Tmem181a, Icam2, DEFB116, Sele, Rasgrp4, Aoc3,
Slf1, Mesp1, Reep6, Tyk2, Inf2, Lect2, Kif2c, Elovl3, Lime1, Mbl2, CYP3A5, Pdcd1lg2, Mrgprx2, Ebp, Fam167b, Erbb2, Eaf2, Dcxr, Itprip, C1ORF54, Fgfbp1, Med7, Ppfia3, Prss23, Dnajc8,
Plekha1, Dok3, Pah, Eefsec, Hapln1, Twf1, Adat1, Rtkn, Fbn2, Elp4, Skp1, Habp2, Sh3bp1, Yipf4, C14ORF39, Tcl1, Sirt3, C19ORF24, C11ORF24, Rala, Fiz1, Tesk2, Sbno2, Amacr, Mgat1,
Tex13b, Htr6, Fam171a2, Cd5, Rnaseh2b, Dppa4, Slc1a1, Trh, Fbxo32, Fmo2, Fbp1, Ltf, Sec61a2, Sdhaf2, Cd96, Shisa4, Necab2, Gpx6, Dcaf17, Nol12, Hgfac, Cwc15, Gpr152, Sdhaf4, Fance
